Organism: Homo sapiens
Source: Enrichr library Rummagene signatures
Set type: gene sets mined from supplementary tables of open-access papers
Resource: https://rummagene.com/

Labelled up (35):
PCDHB10, TMEM106A, PRH1, MBTD1, GPX8, TDRD1, HSCB, ZNF557, RASSF6, PRB3, TNFSF15, CES2, PHAX, MRPL57, GALNT3, SNAPC1, LEP, PRB4, PCDHB9, MYO3B, JHY, MBD4, PCYOX1, SPN, ZNF558,
TBC1D32, PLA2G2D, PRH2, DNAH6, RHBDL2, PRB2, PTGR2, PRB1, KLHL28, SSTR2

Set: PMC3708893-pone.0068983.s002.xlsx-CP PMN-O Top Up-Regulated genes-Unnamed 1
Study: PMC3708893
